Zaki syndrome
Drosophila melanogaster, Alliance of Genome Resources disease annotations

A syndrome characterized by developmental delay, progressive microcephaly, short stature, and dysmorphic features including sparse scalp hair, cupped ears, wide nose and mouth, short philtrum, and high-arched palate that has material basis in homozygous or compound heterozygous mutation in the WLS gene on chromosome 1p31.3. Additional variable features may include ocular, skeletal, cardiac, and renal anomalies.

Identifier: DOID:0070473
Synonyms: MICROCEPHALY, PROGRESSIVE, WITH DEVELOPMENTAL DELAY, CUPPED EARS, AND DYSMORPHIC FEATURES; WLS-RELATED CONDITION; WLS SYNDROME; ZKS
Parent terms: is a autosomal recessive disease; is a microcephaly; is a syndrome; is a Congenital Abnormalities; is a Dwarfism; is a Developmental Disabilities
Evidence codes: IEA electronic annotation

Associated genes (1):
- wls (wntless): implicated via orthology, IEA based on WLS (Hsa), Wls (Mmu)
